tall
Homo sapiens, Harmonizome dataset GeneRIF Biological Term Annotations

Aggressive T-Cell malignancy with adult onset, caused by HUMAN T-LYMPHOTROPIC VIRUS 1. It is endemic in Japan, the Caribbean basin, Southeastern United States, Hawaii, and parts of Central and South America and sub-Saharan Africa.. This type of acute lymphoblastic leukemia comprises about 15% of childhood cases and 25% of adult cases. It is more common in males than females. (WHO, 2001)|Acute lymphoblastic leukemia of T-cell origin. It comprises about 15% of childhood cases and 25% of adult cases. It is more common in males than females. (WHO, 2001) (Experimental Factor Ontology, EFO_0000209)

Set type: biological term
Association: gene-biological term associations from literature-supported statements describing functions of genes
Measurement: association by literature curation

Genes (121):
ABL1, ACTB, ADAM10, BAALC, BACE1, BCL10, BCL11B, BCL2, BCL2L1, BMI1, BRAF, BRD4, CARD11, CASP8AP2, CCNE1, CCR7, CCR9, CDH1, CDKN1A, CDKN1B, CDKN2A, CDKN2B, CDX2, CEP85L, CREBBP,
CRLF2, CYLD, DAPK1, DDX5, DNMT3A, ERG, EZR, FAT1, FBXW7, FGFR3, FLT3, FPGS, GH1, GHRL, GIMAP5, GNG2, HES1, HMGA2, HOXA@, IGF1, IGF1R, IGFBP3, IKZF1, IL4, IL7,
IL7R, IRS4, JAK1, JAK3, KMT2A, LEF1, LMO2, MALT1, MC2R, MED12, MEF2C, MET, MIR19A, MIR451A, MPL, MRAP, MSH6, MSN, MT1B, MT1E, MT1G, MT1H, MT1L, MT2A, MTOR,
MYB, MYC, MYCN, NFKB1, NKX2-1, NKX2-2, NKX2-5, NKX3-1, NME1, NOG, NOTCH1, NOTCH3, NUP214, OPHN1, PDGFRB, PHF6, PITX1, PMEL, POGLUT1, PRRC2C, PTEN, PTPN11, PTPN2, PTPRC, RAB6A,
RBM39, RDX, RUNX1, SHOX, SKP2, SP3, TAL1, TAL2, TCF3, THY1, TLX1, TLX3, TNF, TNFAIP3, TNFRSF8, TNFSF10, TP53, TPD52, UGCG, WT1, ZMIZ1
